# Generalized hypertrichosis

Organism: Homo sapiens
Source: DisGeNET, all sources
Class: Finding

Score 0.1 to 0.3 (6):
- ATP6V1B2 (ATPase H+ transporting V1 subunit B2)
- KCNH1 (potassium voltage-gated channel subfamily H member 1)
- ARID1A (AT-rich interaction domain 1A)
- SETBP1 (SET binding protein 1)
- KCNK4 (potassium two pore domain channel subfamily K member 4)
- SRD5A3 (steroid 5 alpha-reductase 3)

UMLS: C3277940
